Relations of Homo sapiens WASH4P in curated interaction databases, through Pathway Commons

WASH4P interacts with COA7 (IntAct/BioGRID) [PMID 30021884]; H1-2 (IntAct/BioGRID) [PMID 30021884]; WASH3P (BioGRID) [PMID 33961781].
WASH4P is in a complex with WASHC2A (IntAct) [PMID 14681455, 18159949, 23721880]; WASHC2C (IntAct) [PMID 14681455, 18159949, 23721880]; WASHC3 (IntAct) [PMID 14681455, 18159949, 23721880]; WASHC4 (IntAct) [PMID 14681455, 18159949, 23721880]; WASHC5 (IntAct) [PMID 14681455, 18159949, 23721880].